Bloch pathway
Rattus norvegicus, Reactome, Enrichment Map gene sets

Identifier: R-RNO-6807047.1
Note: members projected from human orthologs

Genes (4):
Dhcr24, Dhcr7, Ebp, Sc5d
